Organism: Mus musculus
Source: Enrichr library MGI Mammalian Phenotype 2017
Set type: genes associated with a phenotype

Genes (18):
- Col5a2 (collagen, type V, alpha 2)
- Ltbp4 (latent transforming growth factor beta binding protein 4)
- Efemp2 (epidermal growth factor-containing fibulin-like extracellular matrix protein 2)
- Zdhhc13 (zinc finger, DHHC domain containing 13)
- Scg5 (secretogranin V)
- Cyp7a1 (cytochrome P450, family 7, subfamily a, polypeptide 1)
- Twist2 (twist basic helix-loop-helix transcription factor 2)
- Cbs (cystathionine beta-synthase)
- Bub1b (BUB1B, mitotic checkpoint serine/threonine kinase)
- Pnn (pinin)
- Lmna (lamin A)
- Rgn (regucalcin)
- Dpt (dermatopontin)
- Bgn (biglycan)
- Trp53 (transformation related protein 53)
- Edaradd (EDAR associated via death domain)
- Raf1 (Raf1 proto-oncogene, serine/threonine kinase)
- Dcn (decorin)

Gene set: MP:0001244 thin dermal layer
